retinitis pigmentosa 83
Drosophila melanogaster, Alliance of Genome Resources disease annotations

A retinitis pigmentosa characterized by onset of night blindness in the first decade of life, decreased central vision in the second decade of life, and retinal degeneration that has material basis in heterozygous mutation in ARL3 on chromosome 10q24.32.

Identifier: DOID:0112140
Synonyms: RP83
Parent terms: is a autosomal dominant disease; is a retinitis pigmentosa
Evidence codes: IEA electronic annotation

Associated genes (1):
- dnd (dead end): implicated via orthology, IEA based on ARL3 (Hsa)
